Organism: Homo sapiens
Source: DisGeNET, all sources
Class: Disease or Syndrome

Score 0.3 or more (1):
PLP1

Score below 0.1, mostly text-mined (7):
- PTHLH (parathyroid hormone like hormone)
- PRDX5 (peroxiredoxin 5)
- PDXP (pyridoxal phosphatase)
- L1CAM (L1 cell adhesion molecule)
- AP4M1 (adaptor related protein complex 4 subunit mu 1)
- AP4B1 (adaptor related protein complex 4 subunit beta 1)
- GJC2 (gap junction protein gamma 2)

Disease: SPASTIC PARAPLEGIA 2, X-LINKED (disorder)
UMLS: C1839264
